# ZBTB8A (zinc finger and BTB domain containing 8A) (part 1 of 2)

Organism: Homo sapiens
Source: GTRD 20.06
Method: at least one ChIP-seq meta-cluster of the factor in the promoter, -1000 to +100 bp from the transcription start site

Bound genes (5445):
POP4, SKIDA1, NALT1, CS, HES6, SGPP1, PARP12, AL512288.1, MYCBP2-AS1, AC004908.2, ZNF668, ALCAM, FBXO31, MIR2113HG, SLC15A4, TRIM33, SCAMP5, ENSG00000223799, KCTD15, TMBIM1, ENSG00000225727, BLTP3B, STAT3, ENSG00000260742, COX19,
AMOTL1, CACNA1G, ERBB3, RRAS2, CNOT8, PIK3C2B, THRB, ENSG00000283580, PTPRB, SRPK1, PPP6C, MRPS24, IRAG1-AS1, TXN2, PLXND1, FRMD7, KLF4, MYOCD, LOC105371899, MAPK6-DT, MAPK4, PRPF3, RCN1, RNF126, DGAT2,
ENSG00000244036, SLC35H1, TUSC1, ZFPL1, ENSG00000225969, AL359711.2, ABCA3, CDIP1, ZNF239, RELL1, VWA8, CCDC167, HSD11B1L, CFAP20DC, YIF1B, ENSG00000251450, JMJD8, ENSG00000273189, CCDC12, RASSF9, KCNG3, POLN, AL158835.2, DRC9, CACYBP,
RASSF10, DUS1L, GJA3, ACHE, PFKL, PUM2, PGRMC2, XPNPEP3, KRT15, MCC, CISD3, EPB41L2, RP9, EFCAB7, ENSG00000226239, CNTD1, IRF1, CHN1, ENOPH1, CCDC47, MSH3, TXNL4A, SIGIRR, TMT1B, ARMC8,
ACYP2, SHB, CLDN16, PGAM1, RCC1, H2AC7, KCTD3, ENSG00000141858, TRIM9, ENSG00000224032, CCDC34, MAPK11, DPY19L2P3, CLYBL, AC011815.1, SLC44A1, SNHG7, ATP5F1D, CLOCK, TJP3, LRRC61, PLAAT3, NUP54, LMF1, TIPARP,
APH1B, GBA1, DGKG, ZBED11, TRIM56, SERINC5, ENSG00000225979, DHRS4L1, RPS6KA1, WBP4, DANCR, RPL13P5, PURB, ZNF30, ERO1A, OSBPL11, TRAF5, C2CD4A, WNT5A-AS1, NUDT2, MYO18A, ENSG00000255254, ENSG00000275559, AC002456.1, STK4,
HERC6, PEDS1-UBE2V1, ALG10B, TRAPPC3, DDN, ENSG00000257718, LIN54, PPP4R4, SNORA57, ENSG00000233639, EEFSEC, CYP2E1, BRD3, AC245041.2, RALGPS1, BIN1, ADAM22, ZNF771, GADD45G, IDH1, NHSL3, NOP14, NR0B2, TLR5, JPH3,
PDSS2, FOSL2, OSTF1, NCOA5, MPST, ADAR, RNF157, SNX21, MBD3, MAP1S, SPIN2B, UCHL5, AC008572.1, ZNF555, ENSG00000231856, LZTS3, COPS3, SFXN4, RASGRF2, ENSG00000233255, SLC9D1, AC104506.1, ENSG00000214369, NINJ1, KRT8,
MST1, GLCCI1, LOC729732, SRM, TMEM101, SEC1P, UTRN, ILDR2, ENSG00000275372, POMT2, PIP5KL1, SYN1, ENSG00000259275, PA2G4, NCR3LG1, ENAH, FAT3, GPN3, HIPK1, NKX3-2, TEFM, ENSG00000270090, PRKCH, RNU6-85P, NAA35,
ZMYND8, CCDC74B, CPM, GOLGA1, SIRT1, POPDC3, DTX3L, CDK10, MDN1, DGKH, AC091045.1, SEC61A2, FGFR3, VKORC1, TGFBR3, STK32C, SEMA6A, PPP1R3D, CDYL-AS1, ENSG00000279283, ENSG00000275674, DHFR, UCKL1, IST1, ENSG00000283224,
PIERCE2, ENSG00000237980, STC2, SMYD3, RAB10, NAB2, ENSG00000267699, RBX1, H2BC6, PDRG1, ZEB1, PPP5D1P, USP14, ENSG00000271119, DRAXIN, SLC35B2, ENSG00000213204, MN1, CPTP, SDK1, YWHAE, AKR1D1, GNS, ZNF783, PYCR3,
SH2B3, TLCD1, CADPS2, PDLIM7, SQSTM1, ELOVL2, TSPAN9, TFE3, BHLHE40-AS1, B4GALT5, TRIP4, CDK14, PLEKHA8, BCL9L, SEPTIN5, TOMM22, MARCHF10, TIPE3, SMARCD3, DMTF1-AS1, JTB-DT, SLC1A2-AS2, PICALM, ENSG00000279799, RHOG,
ENSG00000271040, TTC1, AC083843.2, PTPN18, RAP1GAP2, ENSG00000254427, IKBKB-DT, NDUFB6, GRIK3, ZFYVE21, MIR200CHG, CCT8, ENSG00000272410, ZBTB5, B2M, PPP1R42, SATB2, SYT14, MAP4K3-DT, INSR, LPP, ATAD1, NEMP1, ODC1, WHAMM,
ANKRD44, FRG1, COPS6, LOC124904917, ENSG00000226445, RASL10B, PBX3, URB2, BARHL2, TLE6, AC093904.1, TRIB1, CASP9, TTI2, FOXO1, ENSG00000280122, ANGPTL6, LINC01149, ZNF281, DNAI4, PITX1, ENSG00000215790, IFT88, RHOQ, ATP23,
CLSTN3, LEF1, ADAMTS15, GABARAPL2, AC078802.1, POMGNT2, TMEM86A, PGBD1, CORO2A, ZNF761, MYO15A, CIBAR1, AP3D1, CASP8AP2, ZBTB37, ENSG00000280417, CCNG2, MRPL20-AS1, PCDHAC1, Y_RNA, RPS4X, ENSG00000141979, KCNS3, PALM2, SEPTIN7P9,
DYRK3-AS1, ENSG00000274086, IFT54, MRPL51, SDC1, GPAT3, AGO3, CDC42EP1, ZBTB20, MYL6B-AS1, LOC100996660, HINT3, PCIF1, PINK1, CUEDC2, HECA, HCG18, LRRC75B, CRLS1, LINC01145, RB1-DT, ACCS, RPF2, NFX1, ENSG00000111671,
NEURL1B, GAS1RR, PTBP3, DRG2, AC115102.1, RPA1, FLJ13224, RPS29, AHDC1, ENSG00000260729, ENSG00000148362, CTBP2, NAB1, LRP10, DIRAS2, POGK, PDGFA, TSNAX, AC022007.1, RNF19B, JRKL, DNAAF19, EML6, TTC12-DT, ZNF436,
SNCAIP, NFYC, AC069148.1, ERCC6, ITSN2, TNRC6B, LINC00937, CDCA5, GRIN3B, AC124067.2, RPS28, EPN1, TMSB15A, MIR615, WNT5B, MRPS7, PKD1, ATL2, TSACC, SOX18, SOCS3-DT, CRYM, TMEM132E-DT, SOBP, PTCD1,
CABLES2, OPN3, FLJ38576, ENSG00000272679, RCC2, ARHGEF4, DTD1, EEF1A1, ENSG00000260352, AL020996.1, LMX1B-DT, MAF1, LINC00581, AC011474.2, ENSG00000240875, AL451042.1, ZNF609, SPTSSA, CBR3, PRDX1, MXI1, ZFP28, ABCC4, LGALS1, FNDC3A,
DNAJB6, RFTN1, OSCP1, SETDB1, FKBP4, ZFHX2, WDR37, HAUS5, ENSG00000244560, PPDPF, AQP4, HUWE1, B4GALT1-AS1, EPPK1, SFSWAP, ASXL2, ETHE1, ZEB1-AS1, ENSG00000272752, LOC105372430, CFAP221, VAMP7, BSCL2, DUSP22, CRAT,
MMADHC, CREB3L2, OSBPL3, PIM2, GRK2, ENSG00000256632, DNM1L, LIMA1, STK11IP, MAOA, TADA2A, CDC27, CALCOCO1, LOC124903629, RNA5SP474, LOC124904613, ENSG00000272259, ZNF875, EIF3F, FOXD1, DSN1, AL449423.1, HUNK, PELI3, NDUFA7,
ENSG00000249116, ENSG00000180385, TMEM167A, PSMG1, CBFB, SOX21-AS1, NOL3, LRRK2, MTMR1, PRXL2C, HAUS3, ELK1, MUS81, GLG1, ZNF516, DTNB, ENSG00000267422, ADD1, ZBTB7B, RNF213-AS1, C1QL3, STMND1, ENSA, TEAD3, DYRK1A,
ENSG00000223508, ENSG00000206828, ENSG00000273249, CCDC192, PATJ, ENSG00000203497, CCNH, GBX2, TECPR2, DPP9, ZFAND1, TMA16, KXD1, PTRH1, RNF13, CERS2, FBL, PPIB, LYSMD3, BRF1, HAS3, ZNF18, URGCP-MRPS24, IKBKB, RELA,
FAM187A, NOG, ENSG00000261575, LETMD1, CROCCP3, SYTL3, ATXN1L, CLTB, RNF207, ENSG00000228285, CAPN1-AS1, PPP2R5A, UBE2J2, INTS5, ENSG00000225850, CEACAM21, WDR90, ROR1, FKBP15, MTARC1, ENSG00000259441, ENSG00000276089, ENSG00000230084, TYW3, MTERF1,
ATN1, POT1, MSX1, ENSG00000232504, ENSG00000280414, PRKCD, SHC1, TMEM98, ENSG00000257830, XRCC3, MAP2, APPL1, RUSC1-AS1, CYP20A1, CIZ1, RASL11A, AP001178.1, ARHGAP20, PIGO, SNAPC3, NME2, RAB21, VSTM2B-DT, IER2, TBC1D30,
GALNT12, GDAP1, TOR1B, ZNF786, ENSG00000251508, PELO-AS1, TMPO-AS1, ZNF488, CCDC148, ZNF713, SLC25A53, ACTN1-DT, REPS2, ZNF629, SLC4A4, KLF13, NDUFV1, SLC35A5, CARS1, LARP1B, AC004233.2, AC107373.2, RILPL1, CFAP206, PDF,
ZBED4, ZNF740, M6PR, MATCAP2, LOC115308161, ENSG00000259753, MFSD11, COPB2-DT, SMIM19, LASP1, LMNB1-DT, STARD7, CCDC122, TM7SF3, NUDCD1, TEX30, TNPO2, UBOX5, EZR, ENSG00000225975, MAP4K4, CPNE1, KIAA1143, ADGRG2, RRM1,
HELT, DENND11, ENSG00000268750, RPS7, LRAT, LINC01235, RAVER2, PPP1R3E, TRIM15, ENSG00000225522, RBM28, SLC16A13, ENSG00000163602, CWF19L2, FH, SMIM43, UBE2V2, CEP44, RRP1B, LOC124903956, DNPEP-AS1, INSYN1, CDR2, H2AZ2, ENSG00000228791,
C1orf50, ACAP2, RPS12, CUL4B, FAXC, PPP2R1B, SOX6, KIAA0319, PMS2, MIRLET7I, FAM66C, EPC1-AS1, ZNF593, RNF44, ENSG00000272139, RASGRF1, SIRT2, GPNMB, IGSF21, ENSG00000259054, KCNC4-DT, NACC2, CRPPA, DAG1, SYNCRIP,
PELI2, ERCC5, TXNDC11, NAV2, TRAPPC2, ERCC2, BBLN, NFKBIA, TST, CDK4, ENSG00000267280, RNF216, MIR194-2HG, AC005625.1, FGF2, PRKCB, YWHAH, ATP6V0E1, METTL5, FAM81A, BAZ2A, SCML2, ABHD1, TBC1D9, EPHB2,
TET1, CTTNBP2, DLX2-DT, QSER1, ENSG00000280129, GSTK1, ZNF664, ACBD3, UEVLD, SYN3, GIPC2, SPIN1, NRGN, ENSG00000262587, ENSG00000277129, TMEM121B, MNMIP1, ENSG00000223546, AJ003147.2, EMX2, CPOX, SCRIB, C17orf58, AC090607.5, RNF123,
PIGQ, SEC22B, ENSG00000272438, SLC6A6, ENSG00000262879, HDAC10, POLR2J, SNHG15, R3HCC1, ENSG00000239881, GGA1, LNPEP, KIAA0232, HIF1A-AS3, ENSG00000250159, ENSG00000234323, UBE2D3, MRGBP, ARHGEF37, ZNF787, CCDC85C, NET1, RUSC1, ALMS1, PCGF2,
MIR4470, HEBP2, FAM168A, LCN15, FKBP9, DHRS13, TCEAL8P1, DPY19L2, EFTUD2, EBF4, MECR, VAPA, ZBTB39, KLRG1, NOSIP, BARX1-DT, AL390294.1, SPCS1, SLC31A2, DAO, CDK6-AS1, KCNIP3, POLG, MYO6, AC004839.2,
RBFA, SCAF11, ZNF7, TSC22D2, PPP2R2D, DUSP16, GFOD2, ADM, DYNC2I1, EPHX1, ENSG00000277502, ZIC2, PSMG3-AS1, USP42, HEY2-AS1, UTP15, MTHFD1L, TIMP2, RIMKLB, PMP22, ENSG00000229970, LOC105369147, PPARA, GATAD2A, TLCD4-RWDD3,
MAPK8IP3, ENSG00000282527, AC012368.1, PRICKLE1, CCNB1IP1, CBLN3, ZSWIM6, DSE, IRS2, FRMD4B, ZNF570, BRCC3, ERVK3-1, LRRC7, SLC35F4, ENSG00000228175, CCPG1, SLC31A1, MEF2C, HOXC13, FOXN2, DNAJB12, AKAP11, CTNNA1-AS1, CALU,
TERF2, LYSMD2, RAB6B, ULK3, ENSG00000236153, POLR2H, KLHDC9, AC092117.1, ECI1, ING2, RASAL2, AL138799.2, HACD1, SLC7A2, PKM, SMPD2, B4GALT2, GMFB, SLC6A9, AL360012.1, CFL1, RHOT1, LDB3, RNASEH1-DT, ZNF775,
NDUFA10, RO60, PTMS, ENSG00000224157, PEX16, B4GALNT1, ENSG00000276771, ZFP1, CCDC9, TMC5-AS1, PLEKHG5, PARD3, AMD1, ZNF608, SERINC2, CCDC7, AC116025.2, NFIB, SLC25A36, RAB5B, PAFAH1B2, PRKAA1, UBALD2, GDI2, DVL1,
TTC9C, DICER1-AS1, RNU1-6P, CNNM3, RASGEF1B, MCF2L2P1, ZNF416, ENSG00000259863, ELN-AS1, ALG1L9P, BOLA1, PLK1, STEEP1, CETN2, WDR45, RYR3, LOC124900275, RAD9B, ANKRD40, VGF, KDM7A, TMEM123, DACT3-AS1, BHLHE40, DIO3,
CAMK2G, RRAGD, TXNDC5, FNBP4, PRDM5, KMT5A, DRC8, LDLRAD3, PER1, ENKD1, ZNF271P, SAP30, TCF7, RAB39A, DGKZ, PHKG2, LINC02893, FLVCR1, SYCE1L, RAB11B, CNOT6L, FAT1, OPHN1, HDGFL3, OSR2,
PABPN1, ELL3, RUFY2, TMEM9B, SLC2A4RG, HCN3, CFAP69, NUTF2, OXSR1, RPL10A, CLVS2, SLFN12, SLC38A10, MICAL2, NDRG1, MT2A, POLR3C, KLHL26, ENSG00000268364, TPRN, NBPF11, USP12, MKS1, MAP4, ANKRD36,
RABGEF1, APCDD1, DDX47, AC093503.1, EP300, VPS16, ARK2C, PKD2, NSRP1, ABHD17A, C19orf53, RPL38, GIN1, ENSG00000254070, RSPH3, ANGEL1, ZNF841, ACAP3, SMAP2, AHI1-DT, LMO1, LANCL1, AF213884.3, LIN37, ATF1,
PMM1, SLC30A3, ARID1B, MNX1, PTGES3, RBM27-POU4F3, ANKRD36C, TFAP2C, RASSF8-AS1, APOBEC3D, DCUN1D4, CPEB1-AS1, TIMCC, TMEM134, CBX3, MYO1C, AC093152.1, KBTBD11, WWC2, MZT2A, ELF1, GAS2L3, HACE1, RBCK1, SURF2,
HP1BP3, TPMT, PLEKHO1, ENSG00000206120, Z99943.1, AC103925.1, SPIN3, MOCS2-DT, RASSF3-AS1, ANKMY1, ENSG00000228624, LOC124902860, ENSG00000225513, ZDHHC8, DCP1A, ARRDC2, SLC9B1, SESTD1, CCNI, CTSV, MTA3, FAM174B, LAMA3, REST, CPLANE1,
ZNF767P, AL161729.1, CYP51A1-AS1, RIC8A, TNIK, ENSG00000277524, SLCO4A1, RASGRP4, NDUFS1, RACGAP1, ENSG00000272081, GUK1, CPEB1, PRELID3A, PMEPA1, MAP4K1-AS1, ALG1, LMF2, CYP1B1-AS1, ZNF304, ARHGEF11, TMEM14A, HSDL1, SCDAL, HYCC2,
Metazoa_SRP, ZMYM5, BRAT1, SLC25A4, MTA1, MAPKAPK5, B3GALT6, RPL32P27, ADRA2C, ATPAF1, PDXDC1, NELFE, AGA, GOLM1, NDUFAF3, H1-10, FAM111B, FEM1B, LZIC, MFF-DT, LOC124900372, TSEN34, SEC16A, ECH1, AMN1-AS1,
PRPH, TRAP1, RPS6KA5, INPP5A, TRIM47, ENSG00000223635, LRFN4, AC004847.1, GALNT11, CDYL, MYL12-AS1, TBX3, FJX1, ARID2, UBAC2-AS1, PPP4R3A, GDF9, ENSG00000229539, CYBRD1, MOSPD3, SORBS3, STX17, ENSG00000174840, MTHFR, RIPPLY2,
MIR1258, CA2, TSEN15, CYP2S1, POU3F1, ROCK1P1, FHL1, LINC02026, CCDC15, ZBTB41, SYNE2, ZNF746, ENSG00000237786, CELF4, UPF2, CISD2, MTFMT, PCBP1, DDX51, SINHCAF, JUND, AC073314.1, AC093702.1, GET4, PARM1,
MAP3K14, IFFO2, PNMT, RNASEH2C, ENSG00000261029, SVOPL, SGMS1, TRIP12, PRORSD1P, GPRC5C, RUNDC3B, IMMP1L, RNF135, MGC16275, TOB1, EXTL3, AC008406.3, FBXO5, ENSG00000283208, ADGRA3, LYPD6, TTC14-DT, GTF3C5, MISFA, ENSG00000218586,
BDKRB2, ARHGEF26-AS1, RECQL5, CCDC127, PROSER2, ORAI1, RGS5, SCN3B, COMMD1, KCTD7, DRAM1, SYK, PMEL, PDLIM1, FAM174C, GABBR1, ENSG00000228274, MYORG, AL138895.1, ENSG00000232098, NPPC, ABCB10, TOP1MT, PGGT1B, AFG1L,
TSPAN31, BMAL2, LYNX1, VPS28, UQCC4, LINC03057, ENSG00000230555, ENSG00000261202, ENSG00000229715, PDE4D, ZNF567, TMED2, UCK2, ADAMTS3, DYNLT2, SUPT3H, ZBED8, CEACAM7, FBF1, DESI2, FLI1, VSTM2A, DUSP6, MKLN1, TSNAX-DT,
ENSG00000280040, RAB18, MECOM, ROR2, TPD52, BCYRN1, CD101-AS1, DCTD, AP000356.1, TUBB2B, LARP6, DMTF1, MTFR1L, OSGEPL1, MAML3, CCDC77, SCUBE2, ANXA11, S100A10, LOC105371430, PCM1, TDH, AC009163.6, PHYH, LOC101927557,
AMN1, TTC23L, ATXN3, ENSG00000176912, TOLLIP-DT, ANP32B, HPS6, PAFAH1B1, RNU6-92P, XRCC2, HEXA-AS1, KAT5, UBE2D2, JOSD1, C17orf75, TSTD3, DCAF7, ENSG00000273784, PLEKHA5, LOC124904411, AC009403.2, ENSG00000258457, MBOAT1, SEPTIN1, INO80,
THSD4, LINC00960, MTERF4, LINC00667, TMEM123-DT, TM2D2, USP35, RPS16, SCAMP1, MIR124-1HG, FBXL13, ITGA1, USF2, LMNA, RNF125, DNAJC16, ENSG00000167774, NAA16, KCP, LEPROT, MIDEAS, AP2A1, H4C16, RPAP2, GTF2IP12,
C8orf34, AGBL5-AS1, GRM8, SAP30-DT, AL031665.2, COL19A1, TOM1L2, MYC, AC005696.1, TAF3, BANP, IL12A-AS1, RASA2, ENSG00000223725, PABPC1, DIO3OS, FHIP1B, MIR4497, CAMK2B, PDZD4, ENSG00000231160, MFF, AL157888.1, SNAP25-AS1, PTPRG,
SDK2, SLC41A2, GUCY1A2, RNA5SP44, MIR4733, EPB41L3, ANKRD20A8P, ATG16L2, METTL2A, TRADD, ENSG00000159216, HEMK1, TFCP2, RBBP9, MTHFS, SPRY1, RAB28, AC126696.1, ZBTB48, PKN3, DNAJC27-AS1, UNC5B, LYPLA1, ENSG00000265916, DOCK1,
ENSG00000234789, EGLN2, LOC105372705, CDCA4, RNU6-554P, FAM20A, UGCG, HSP90AA1, SELENOH, CSDE1, FOXA2, ENSG00000259132, PIN4, MIR6090, EPC1, SH3D19, PCID2, TRMT11, GXYLT2, NKILA, DLX2, CDC25C, GSK3B, ENSG00000266013, SGCB,
DRC2, ENSG00000258446, SIM1, CAPS2, HAUS4, CCBE1, ACER3, DGAT2-DT, ENSG00000225173, LAMP3, VWA8-AS1, USP10, B4GAT1-DT, ENSG00000151327, SPATA1, FBXW9, FOXK2, SLC35D3, UTP4, DNAJC2, ALDH1A3, EIF2B3, ENSG00000245910, KLLN, GPR39,
DLK2, ENSG00000178882, LOC100422497, RNF24, NSD2, ESCO1, MIR8078, HLA-DQA1, ANKRD63, MEST, HUS1, HMGN4, HDLBP, ARHGAP24, ENSG00000280132, PARS2, ENSG00000261332, CHCHD4, PABPC1L, NME4, AC010198.1, MRPL16, AC134043.2, SPG21, RNU6-1340P,
DHRS1, MAPK1, ENSG00000260608, EMP3, FGFR4, CAPN1, PHACTR2, SMYD5, ZNF598, ZFAND2B, TMEM229A, SORBS1, STX16-NPEPL1, ELMO2, BET1L, ZNF331, DIAPH1, FBN2, RNU2-63P, METTL9, LYRM7, CKAP2L, ENSG00000223791, TTPAL, POLG-DT,
AL162311.3, PRKD2, SLC5A3, EPHB4, AC135050.5, UPF1, AL162713.1, TARBP2, NAGPA, SEMA4B, GNAI1, SDAD1P1, NOL6, SOCS4, CDC73, IRF2, SH3BGRL2, AC084211.1, IMPACT, HTT-AS, HDHD5, TTC13, ATF6-DT, MEGF9, ENSG00000257319,
SUMO2, PPP2R2C, EMD, EP400, ENSG00000271888, BEX4, FASTKD4, USHBP1, FLT3LG, POLD1, ZNF48, S100A11, FURIN, MTA2, AP001107.3, VEGFA, ZC3H12C, ZBTB33, AKT1S1, RTL8A, ELOVL2-AS1, VSIG10, CAPN9-AS1, LINC01572, RAD51AP1,
SCN9A, AC012531.1, MSC, DNTTIP2, SNAP25, MED21, VTRNA1-2, HDAC5, RPP38-DT, SPNS2, TRMT1, STAG2, DYSF, GSR, KLHL32, ELP4, MICU3, HOMER2, ZNF268, GS1-24F4.2, ENSG00000260233, RHEB, LEMD2, SLC35E2B, ARRDC3,
CCDC88C, NUDT16L1, ENSG00000258691, HSF2BP, PARD3B, ABCF3, FHIP2A, SAMD3, WASHC2FP, CDADC1, ENSG00000282840, DLD, KDM6A, BARX1, ANKEF1, PIM1, CCDC92B, MICALL1, PTGES2, XPO1, HHAT, CDHR3, SEC23A, RNF115, FXYD7,
RASSF5, CTNNA1, MADCAM1, CCDC82, DACT3, ZNF764, PRKD3, CCDC71L, TMEM242, KCNF1, VGLL4, HDHD5-AS1, AC017100.1, HECW2, NUP58, QRFPR, ATG13, CAPRIN2, LINC01411, POGLUT3, SMAD5, CRTAP, KDM3B, INPP5F, SNRPD3,
FMR1, HARS2, ENSG00000271857, TOLLIP, CDC14B, ENSG00000227141, VPS26C, PHC2, CASP8, ATXN7L1, LOC124903031, AC138904.3, ZNFX1, ENSG00000258384, BIRC2, ZMIZ1, MBD1, TMEM52, SCO2, CD160, ZC3H13, BCL11A, ENSG00000255966, MGST3, STMN1,
LINC02352, GLIPR2, PKD2L2, ENSG00000232352, AC008735.2, SP7, HMOX2, CCDC88B, UBAP2, FANCD2, SOWAHC, LINC00240, EBF3, NUDT18, MIPOL1, GALNTL5, AL139035.1, ATP6V0E2, ENSG00000271361, ETS1, GTF2IRD1, MYADM, DENND1B, AL512625.2, DLST,
AL590787.1, RGP1, ENSG00000256594, AC114956.3, SCAF4, SEPTIN10, SETBP1, SECISBP2, SCAF1, MTHFD1, HMSD, CAB39L, TIGD3, GALNT10, RAD52, KCTD1, TMEM41B, CMTM4, PRSS23, MISP3, SGSM1, GGT7, FNIP2, OR1X5P, IDH1-AS1,
MYCBP2, TFAP4, PARP2, PVT1, SYNPO2, BLOC1S5-TXNDC5, PTGES2-DT, SLC1A2, SLC16A7, SEC13, MARCKSL1, MDK, CUL4A, MAPK9-DT, YBX1, TTC16, AIG1, AC012485.1, LINC02762, MGARP, PGD, LGI4, CHRNB4, PPP3R1, NACAD,
MTNR1A, UPF3B, SRPRB, MYO9A, PPP1R16A, AL359182.1, DCP1B, NCBP2, DHRS3, ENSG00000231584, VMA12, TWF1, MBOAT7, SMPD1, LOC101927708, KIAA0930, MED25, MAZ, ZBTB35, AL392172.1, XPOTP1, TADA1, USP22, CLTC, PIP5K1B,
RNU6-166P, ALG12, MIR4999, GPR176, DNAJC10, FAF1, SPATA2L, C2orf15, SHOC2, WDR35, BMI1, RAC3, ENSG00000233797, TTL, FRMD6-AS1, PHLPP1, ELOC, PRRT2, DECR2, MTA1-DT, AC003991.1, FBXO34-AS1, CEP152, RGS9, PSENEN,
MIR760, ARHGAP5, COQ6, ATF2, ENSG00000176124, SERTAD4, LMNTD2, RPL5, IP6K1, SIX2, ZNF367, EFNB2, CLCN2, ENSG00000255145, HMCES, AC114730.1, KDR, CAB39, MIS18A, GAS5, AC053503.5, NPC2, GAREM1, UBTF, MTHFD2L,
ENSG00000261067, FASTKD5, TTC33, RNF7, RAD17, AFAP1L1, ODAD2, SRPK2, UBIAD1, WDR93, C10orf67, ENSG00000253582, SPAG9, MRPS31, CPEB4, ENSG00000250343, ZSWIM2, UQCRQ, PPIC, RUSF1-DT, HAGH, ZC3HAV1, BTG2, VPS13A, RTTN,
HAR1B, ENSG00000256742, CYCS, DHRS7, ARL5B, NPRL3, IFT46, GCFC2, GNAL, RAB14, THOC6, ENSG00000273004, TMC7, RSF1, ENSG00000242242, FRG1HP, RFC1, ENSG00000229582, EML3, AC092675.1, NXN, PCGF1, CLPTM1, C1orf53, LUZP1,
GORAB, CEP126, ZFAS1, RESF1, PUDP, SLC41A3-AS1, CLBA1, SFMBT1, PARN, ASF1A, SIKE1, CYP27B1, KALRN, DHCR24, PSMG3, PELO, BAIAP2-DT, HNRNPK, PIP4P1, COLEC12, SOCS1, TENM3, AMIGO2, TRIM16L, MAP3K15,
BBS1, NSMCE4A, VPS45, SLC27A6, DLG4, CCDC183-AS1, RFX3, TGM2, RNU7-27P, NOC4L, PPHLN1, SNX30-DT, ZBED6, TEX9, ENSG00000273596, STK4-DT, RDH14, C1GALT1C1, NF1, PRDM10, NACA, TTC7A, BAHD1, CCDC3, SLC66A2,
MIR1538, MARCHF7, KDM5B, DCHS2, ENSG00000256030, GFRA1, CDKN2AIP, MAPKAPK3, NSDHL, S100A4, UBE2A, TMEM18-DT, SUPT4H1, LINC02772, SOCS5, PITPNA-AS1, ZNF391, POFUT3, SKP1, RNF8, ZNF569, AL359878.1, COL6A5, CAPN5, CBLL1,
MED13, SPNS1, ABCC5-AS1, SHARPIN, CBX3P2, RNU11, INPP1, SERPINE2, AP000936.1, CLDN23, ZFHX3-AS1, FAM131B, EPOR, RRAGC, RBM43, EIF2AK4, SNAPC2, RNF38, ADAMTSL4, LOC124904522, POMP, B4GALNT3, ENSG00000145979, AC004803.1, COX17,
INO80B-WBP1, DHX36, PAK1IP1, SLC16A9, POLR2J3-UPK3BL2, AC087623.2, CDK6, CPNE8, DBNDD1, ZNF34, ZBTB9, NSD1, PPM1L, AC010319.3, OTUD3, PTTG1IP, ABTB1, RCCD1, BCL7B, SCYL1, CXCL12, SCN8A, TMEM65, ARPP19, SPINT2,
CDC42EP4, SBNO2, INA, CRELD1, RNA5SP283, ENSG00000253653, ENSG00000279220, FBLN1, MIR3190, KCTD17, OMA1, SMIM2-AS1, RNU6-170P, CNIH4, HTATSF1, ENSG00000260404, GET1, ZNF646, STARD3, C11orf65, TMEM250, ZNF398, LPGAT1, TRA2A, ENSG00000257839,
ZNF736, P2RX4, EFCAB12, PFN1, ECPAS, MAP3K6, RAPGEF6, CLPSL2, HARBI1, CRYBG3, AK7, CKAP4, AKAP8, LIN28B-AS1, ESPN, MKNK2, AL137060.3, CPLANE2, SEPTIN8, CHCHD10, COMTD1, HAPSTR2, LPCAT4, NUDT17, AC087752.3,
NDUFS3, ENSG00000239911, ELOVL1, TNFSF12, ANKRD17, CEP120, METAP1, TNNC2, MRPL44, ENSG00000226200, VPS4A, LINC01664, ABCA2, HOXB3, PIGU, KIF3C, RBBP5, CRIP2, TMEM80, S100A2, FLNA, GPX1, NAPB, KIF17, AC022613.2,
C1orf198, CCNE1, CBR3-AS1, CLCN5, PABPC4, MCF2L, ENSG00000278977, EIF2B1, ENSG00000257129, COPS5, IQGAP3, MCM8-AS1, VSTM2B, INO80C, SMPD4BP, PSMF1, ENSG00000261420, AC025283.2, GCLC, LENEP, ENSG00000232065, NR2F2, CBX4, AKAP7, PRKCE,
MBD6, HOTAIR, LINC00933, TRAPPC13, ARMC10, NDUFAF6, TLE4, ENSG00000233225, GFRA3, RAN, TSNAX-DISC1, ALKBH2, METTL2B, FARP2, SEC11A, KCNH2, MCOLN2, ADAP2, ENSG00000267140, NIN, KCNQ2, LOC100507250, COPS8, CIMIP6, NUB1,
PPP1R11, HOXA10-HOXA9, IGDCC4, FCSK, SMG6, ASAH2B, SNAPC1, ARCN1, AC243585.2, FXN, ELK4, CHTF8, AL353803.4, RANBP9, REV1, AC004471.1, UBE2I, HTR7P1, LRRC4, CCDC8, TMEM50B, CDIN1, STX4, LINC00471, ZNF524,
SNORD15A, ANKRD20A3P, BCAN, UBE2Q2P1, NALF2, NBEAL2, ENSG00000258482, ENSG00000277830, PTPA, HNRNPMP2, KRT13, P3H1, DHRS12, ENSG00000282996, SNN, ADPGK, TP53TG1, CCDC91, CEBPG, SHPK, RBM38, GALNT7, USP46, NECAB3, DUSP28,
CKS2, VEZT, ZKSCAN4, SYT7, PCMT1, AC091212.1, TMEM214, COMMD2, PEX11A, FAM151B, SPTAN1, RASSF6, VANGL1, ZNF621, ENSG00000259685, SGSM2, CCNYL1, KLHDC10, NEURL4, OSGEPL1-AS1, CHIT1, AJUBA, DNAJB4, ENSG00000254670, PRORP,
GADD45GIP1, FERMT2, IGF2R, RORA, FBXO3, RASEF, PHF21A, ADNP, FZD9, ESRRA, DGKE, NUF2, EXOSC6, CASP7, EFEMP1, ANGPTL2, BBS7, TTC4, ENSG00000277602, TMEM18, KLHDC8B, VAX2, COL4A3, ENSG00000280311, ZNF26,
FBXO4, PSD2-AS1, PDIA6, ACE, PDE4D-AS1, ENSG00000270604, NHLRC3, PTPN6, ESAM, PNRC1, ZDHHC4, YPEL3, AGBL5, SRSF5, UBE2F, UBXN1, LY6K, RNU5F-1, ENSG00000257921, TM9SF1, RAB26, HOOK1, ANKRD6, IFT20, EEA1,
WDR73, OSBP2, TMED1, C11orf24, AC023790.2, FAM3A, ARPC1A, RETREG2, CHPT1, RN7SKP114, PTPRG-AS1, AL160408.2, LINC01558, KLHL17, PRR5-ARHGAP8, AC008875.1, HNRNPDL, PHF10, VGLL3, MECP2, B4GAT1, MIR1915, ENSG00000229931, ENSG00000234509, POLR1C,
ENSG00000272086, KRAS, ZNF432, FAM169A, YIPF3, ENSG00000257847, FAM107B, LINC02210, ARB2A, EIF4EBP1, MTARC2, CDK5R1, TSKU, PEG13, WWOX, LINC01586, PPP2R3B, SMAD1, FAM13A, EIF4ENIF1, NFATC3, ITFG2-AS1, IL4I1, CCDC121, TMEM200A,
ENSG00000253477, YARS1, AC118755.2, ENSG00000274396, DNAH2, HEXA, NBPF3, ENSG00000273015, GNL2, NOC3L, CYP46A1, AD000671.3, RNASEH1, APBB2, RWDD4, PHYHIPL, ENSG00000241990, CBX2, PC, ARNT, APOOL, AC009570.1, PCGF5, ENSG00000111850, AL020997.2,
ENSG00000244239, CPSF4, KATNAL1, BCL7C, SCARB1, ARK2N, NETO2, ARL6IP6, AC135457.1, ARL2-SNX15, ENSG00000271269, RBM17, ZDHHC8BP, ZNF75D, ENSG00000238045, PLAGL2, TTC23L-AS1, FRMD8, PUS7L, NR2F1, RAP2B, SORBS2, MFGE8, CHMP4A, MIR378D2HG,
NELFB, AGO4, KCNB1, MLF2, ZNF212, CTH, CCDC124, CA5B, ENY2, CACTIN-AS1, MMS19, ECI2, UBALD1, CELF1, CYFIP2, ANKRD17-DT, SELENOK, HEBP1, VASP, TBX18, PACSIN3, RBP1, VANGL2, ALK, FBRSL1,
RELN, ENSG00000243766, FBXO8, SLC22A4, POPDC1-AS1, APOBEC3C, PUSL1, DMRT3, CHILL1, TM4SF19-AS1, NAALAD2, DENND5A, ENSG00000257800, MIR5588, ENSG00000246095, SPAG1, CT62, NAPSA, GPR3, RPPH1, CREB3, HSD17B7, PLGRKT, EHHADH, RPL7,
HERC5, PRTG, CHD1, PARP6, HNRNPC, BMPR1A, ARHGEF10, RALGPS2, RIOK3, LMNB1, VWDE, MYNN, CDK20, PRKAR2B, AC124276.1, AC131235.3, PREP, PTEN, SOS1, NIFK-AS1, FMNL3, ALYREF, SLC25A10, SWAP70, NELL2,
SOCS3, ZBTB25, NMU, KCTD2, PROK2, ENSG00000224680, TXNL4B, PBX2, SMUG1, RAD51-AS1, DPYSL2, EEF1B2, SKOR2, UBP1, CCNO, MED30, KCTD21, SULF1, ZDHHC12, TTLL7, AC025277.1, MBP, ENSG00000272297, SMPD4, ENSG00000277142,
JARID2, TEKT3, ITGB3BP, IRGQ, HSPA9, KBTBD2, GMPPA, NSFL1C, WDR18, CSAD, PRMT2IP, BTBD3, AC004895.1, SLC67A1, PLEC, CECR2, AL080276.2, ADGRL1, CHRM1, HMGA1, HMX3, CUL2, TRIB2, IL11, NECAP2,
POU3F2, TRABD2B, BCL2L14, MTG2, ENSG00000249249, KCNQ4, CALCR, ERC2, ENSG00000244627, DEPDC1, TMT1A, GSPT1, BBS7-DT, GCNT2, ENSG00000279036, PDCD5, RPP38, FES, PNKP, TZMP1, RND1, TTC39C, LINC00857, LSM14A, AOPEP,
NPC1, ENSG00000249112, AAAS, AC079610.1, JADE1, ENSG00000205534, UBE2E3, ENSG00000258881, ZNF25, CT75, ADGRG6, PKD1P6, AKAP1, TMSB4X, ENSG00000255568, BLTP3B-DT, COL2A1, KRT19, MAP2K2, LINC02774, NOL4L, ZBED8L, RBM33-DT, ATM, SNORA13,
RNASEH2B, SLC68A1, HMGXB3, AC005332.4, RHBDF2, FAHD2A, FDX1, ENSG00000267120, TPD52L1, PIWIL4, ENSG00000213160, TNFAIP1, PXT1, RASSF3, AKT2, KAT2B, ENSG00000279886, FZD1, LINC02361, CLSTN2, DAZAP1, ENSG00000233203, CASD1, AP001107.2, ARV1,
TARBP1, DRC3, SLC43A2, CALD1, ORC5, CSKMT, PNPLA2, NSD3, PAX9, OLFML2B, UBC, HOXA13, POLA1, H2BC7, SEPTIN9, AC125494.1, FADS1, C1QL4, H2AC10P, CNPPD1, IRF2-DT, TTK, MIR3180-5, BMS1, FFAR4,
SAP130, LPAR1, NMB, AC012358.3, APLP2, WDR36, NR1D1, PRDM15, GNAQ, AC002310.4, CFL2, WDFY3-AS2, LINC01775, PSME4, ENSG00000261423, SMIM26, HCFC1R1, AFF4-DT, ENSG00000259424, MAD2L2, PHLDA1, LTBP3, LINC00908, UACA, MTCP1,
BBIP1, RIMS1, TRNAU1AP, DNM1, ELAC1, BCAN-AS2, ENSG00000253549, LAYN, DPY19L1, AC079305.1, SEPHS1, RLIG1, MRPL39, MIR320A, SRF, ENSG00000260641, PARGP1, FGF5, DLEU2, ZSCAN2, ISG20, CROT, ENSG00000257155, KLRG2, CEP85L,
WDR31, BCL7A, C10orf67-AS1, CKB, ZNF76, GULP1, ENSG00000254692, AL161756.1, FLOT1, EIF4A3, ENSG00000004866, AACS, PELI1, ENSG00000188223, LRRC37A11P, ENSG00000182621, PKNOX1, ZNRF2, CRELD2, DENND2A, USP3, EBPL, PIGF, USP34, NDUFB10,
SLC35A4, KAZN, NDUFB3, MIEF2, ZNF25-DT, ERC1, MFHAS1, HOXD13, TTC39C-AS1, GNAZ, EFNB3, TSGA10, RFC2, ZDHHC17, ENSG00000229334, UBE2Q2P12, KMT5B, CARHSP1-DT, LINC01485, LINC00472, ESR2, NIPAL4, ELOB, ARSA, HAUS5-DT,
FHL1P1, RNU4ATAC11P, RANBP1, STK35, SLC6A1, ENSG00000258924, FCHO2, DDX6, PLA2G12A, AC078929.1, TMEM72, UBE3C, ACTR10, PIPOX, CDV3, AC004637.1, DOC2A, EIF3D, TNFRSF10B, ENSG00000258311, PPP1R13B-DT, FABP5P3, RAD51, AC008060.2, LCOR,
TIMM22, SERP1, IRX3, GMNN, ENSG00000197182, TBCD, SLCO4C1, PCLAF, SIVA1, ZSWIM4, KCNK2, AMMECR1, TNK2, NDUFV3, MEF2A, RUFY3, BEND3, PDXDC2P-NPIPB14P, CENPH, HSPA12A, TSKU-AS1, HS3ST3A1, SUN2, DCAF4, MADD,
ENSG00000243479, NIPA2, TNRC18, EPB41, CZIB, SIK3, ARFGEF1, JMJD1C, KSR1, LINC02593, SELENBP1, ENSG00000164616, PPM1D, ENSG00000279243, NRN1, MBNL1-AS1, ZNRD2, FRS2, NSUN6, JAZF1, GNL3, ENSG00000154874, CABLES1, SPMIP10, NIBAN1,
FAM120AOS, SPOUT1, NCAPG2, HOXD10, TLE1, SLC44A2, FGD4, FAM131C, STARD3NL, AC026770.1, CDC42BPB, HAT1, ZCCHC9, MAPK3, EMC9, C8orf58, NYAP1, ENSG00000270607, FMR1-AS1, EIF2B5, MDGA1, TAF9, HOXD8, POLDIP2, ANKS1B
